Organism: Canis lupus familiaris
Source: Gene Ontology annotations
Aspect: biological process
Evidence codes: IBA biological aspect of ancestor; IEA electronic annotation; ISS sequence or structural similarity

Genes annotated directly (3):
- DCAF5 (DDB1 and CUL4 associated factor 5): involved in, IBA; IEA
- BRCA1 (BRCA1 DNA repair associated): involved in, IEA; ISS
- WDTC1 (WD and tetratricopeptide repeats 1): involved in, IBA; IEA

Genes annotated directly: involved in, IEA (6):
ERLIN2, UBR4, ERLIN1, KIF12, ANGPTL4, TRIB3

Further genes annotated to more specific terms (1):
- PIBF1 (progesterone immunomodulatory binding factor 1)

GO term: negative regulation of fatty acid biosynthetic process
Any process that stops, prevents, or reduces the frequency, rate or extent of the chemical reactions and pathways resulting in the formation of fatty acids.
Identifier: GO:0045717
Synonyms: down regulation of fatty acid biosynthetic process; down-regulation of fatty acid biosynthetic process; downregulation of fatty acid biosynthetic process; negative regulation of fatty acid anabolism; negative regulation of fatty acid biosynthesis; negative regulation of fatty acid formation
Parent terms: is a regulation of fatty acid biosynthetic process; is a negative regulation of fatty acid metabolic process; is a negative regulation of lipid biosynthetic process
Regulates: negatively regulates fatty acid biosynthetic process
Child terms with annotated genes: negative regulation of prostaglandin biosynthetic process (1)
